Relations of Homo sapiens SSX2 in curated interaction databases, through Pathway Commons

SSX2 interacts with ACTC1 (BioGRID) [PMID 24981860]; ACTG1 (BioGRID) [PMID 35271311]; ACTL6A (BioGRID) [PMID 24981860, 26186194, 28514442, 33961781]; ACTL6B (BioGRID) [PMID 26186194, 28514442, 33961781]; AKAP3 (HPRD) [PMID 12007189]; AKAP9 (IntAct/BioGRID) [PMID 25416956, 28514442, 31515488]; AMD1 (IntAct/BioGRID) [PMID 28514442]; ARFGEF1 (HPRD) [PMID 12007189]; ARID1A (BioGRID) [PMID 24981860, 26186194, 26344197, 28514442, 29374058, 33961781 and 2 more]; ARID1B (BioGRID) [PMID 24981860, 26186194, 26344197, 28514442, 33961781]; ARID2 (BioGRID) [PMID 24981860, 26186194, 28514442, 33961781]; ATF1 (BioGRID) [PMID 30962207]; ATF2 (BioGRID) [PMID 22439931]; BCL7A (BioGRID) [PMID 24981860, 26186194, 28514442, 33961781]; BCL7B (BioGRID) [PMID 24981860, 26186194, 28514442, 33961781]; BCL7C (BioGRID) [PMID 24981860, 26186194, 26344197, 28514442, 33961781]; BICRA (BioGRID) [PMID 24981860, 26186194, 28514442, 29374058, 33961781]; BLZF1 (IntAct/BioGRID) [PMID 25416956]; BRD3 (BioGRID) [PMID 31753913]; BRD7 (BioGRID) [PMID 24981860]; BRD9 (BioGRID) [PMID 24981860, 26186194, 28514442, 29374058, 33961781]; CBX1 (BioGRID) [PMID 35271311]; CDK5RAP2 (IntAct/BioGRID) [PMID 28514442]; CDKN1A (BioGRID) [PMID 26496610]; COASY (BioGRID) [PMID 33961781].
SSX2 interacts with CST11 (BioGRID) [PMID 19081178]; CUL3 (BioGRID) [PMID 21145461]; CUL7 (IntAct/BioGRID) [PMID 28514442]; DDIT3 (BioGRID) [PMID 30962207]; DPF1 (BioGRID) [PMID 24981860, 26186194, 28514442, 33961781]; DPF2 (BioGRID) [PMID 24981860, 26186194, 26344197, 28514442, 33961781]; DPF3 (BioGRID) [PMID 24981860, 26186194, 28514442, 33961781]; EED (BioGRID) [PMID 22439931]; ELAVL1 (BioGRID) [PMID 19322201]; ELF5 (BioGRID) [PMID 35140242]; EP300 (BioGRID) [PMID 11030627]; ERG (BioGRID) [PMID 35140242]; ETV4 (BioGRID) [PMID 35140242]; EZH2 (BioGRID) [PMID 22439931]; FLACC1 (IntAct/BioGRID) [PMID 32296183]; FLI1 (BioGRID) [PMID 30962207]; FOS (BioGRID) [PMID 35140242]; FTSJ3 (IntAct/BioGRID) [PMID 32296183]; FUS (BioGRID) [PMID 30962207]; GATA2 (BioGRID) [PMID 35140242]; GATA4 (BioGRID) [PMID 35182466]; GCM1 (BioGRID) [PMID 35140242]; GRB2 (BioGRID) [PMID 20936779]; GSTA1 (BioGRID) [PMID 33961781]; HBB (BioGRID) [PMID 33961781].
SSX2 interacts with HDAC1 (BioGRID) [PMID 22439931]; HDAC2 (BioGRID) [PMID 22439931]; HNF4A (BioGRID) [PMID 35140242]; HNRNPL (BioGRID) [PMID 28611215]; IRF1 (BioGRID) [PMID 35140242]; IRF4 (BioGRID) [PMID 35140242]; KIF3A (IntAct/BioGRID) [PMID 28514442]; KLF3 (BioGRID) [PMID 35140242]; KLF5 (BioGRID) [PMID 35140242]; KRT40 (IntAct/BioGRID) [PMID 25416956]; LHX2 (BioGRID) [PMID 35140242]; LRRC45 (IntAct/BioGRID) [PMID 32296183]; LYRM7 (IntAct/BioGRID) [PMID 28514442]; MAGEC2 (IntAct/BioGRID) [PMID 25416956]; METTL18 (IntAct/BioGRID) [PMID 28514442]; MLLT10 (BioGRID) [PMID 11423977]; MYC (BioGRID) [PMID 35013218]; MYCN (BioGRID) [PMID 35013218]; MYOD1 (BioGRID) [PMID 35140242]; NEFM (BioGRID) [PMID 26496610]; NFKBID (BioGRID) [PMID 25416956]; NR3C1 (BioGRID) [PMID 31182584]; PAX7 (BioGRID) [PMID 35140242]; PBRM1 (BioGRID) [PMID 24981860]; PHF10 (BioGRID) [PMID 24981860, 26186194, 28514442, 33961781].
SSX2 interacts with PHLDA2 (IntAct/BioGRID) [PMID 32296183]; PRKAR2B (IntAct/BioGRID) [PMID 28514442]; PTPRR (BioGRID) [PMID 33961781]; RAB3IP (IntAct/BioGRID) [PMID 12007189, 25416956]; RAB5C (BioGRID) [PMID 26496610]; RBM14 (BioGRID) [PMID 16227627]; RIGI (BioGRID) [PMID 32513696]; RNF2 (BioGRID) [PMID 19337376]; SESTD1 (IntAct/BioGRID) [PMID 28514442]; SMARCA2 (BioGRID) [PMID 11274403, 14603256, 22439931, 24981860, 26186194, 26344197 and 3 more]; SMARCA4 (BioGRID) [PMID 24981860, 26186194, 26344197, 28514442, 29374058, 30962207 and 2 more]; SMARCA5 (BioGRID) [PMID 22439931]; SMARCB1 (BioGRID) [PMID 11734557, 24981860, 26186194, 26344197, 28514442, 33961781 and 1 more]; SMARCC1 (BioGRID) [PMID 24981860, 26186194, 26344197, 28514442, 33961781]; SMARCC2 (BioGRID) [PMID 24981860, 26186194, 26344197, 28514442, 33961781]; SMARCD1 (BioGRID) [PMID 20305087, 24981860, 26186194, 26344197, 28514442, 33961781 and 1 more]; SMARCD2 (BioGRID) [PMID 24981860, 26186194, 26344197, 28514442, 33961781, 35271311]; SMARCD3 (BioGRID) [PMID 24981860, 26186194, 28514442, 33961781]; SMARCE1 (BioGRID) [PMID 24981860, 26186194, 26344197, 28514442, 33961781, 35271311]; SOX17 (BioGRID) [PMID 35140242]; SOX2 (BioGRID) [PMID 35140242]; SP7 (BioGRID) [PMID 35140242]; SPRED1 (IntAct) [PMID 32814053]; SS18L1 (BioGRID) [PMID 24981860]; SSX2IP (IntAct/BioGRID) [PMID 12007189, 25416956].
SSX2 interacts with SSX3 (IntAct/BioGRID) [PMID 26186194, 28514442, 33961781]; SSX5 (IntAct/BioGRID) [PMID 28514442]; SSX6P (IntAct/BioGRID) [PMID 28514442, 33961781]; SSX7 (IntAct/BioGRID) [PMID 28514442]; STK11IP (BioGRID) [PMID 24981860]; SUZ12 (BioGRID) [PMID 22439931]; SYCE1 (IntAct/BioGRID) [PMID 25416956]; SYNCRIP (BioGRID) [PMID 26496610]; TAX1BP1 (IntAct/BioGRID) [PMID 25416956]; TBXT (BioGRID) [PMID 35140242]; TLE1 (BioGRID) [PMID 22439931]; TNPO3 (IntAct/BioGRID) [PMID 32296183]; TRAPPC2L (IntAct/BioGRID) [PMID 32296183]; TRIM31 (BioGRID) [PMID 34650049]; UBQLN2 (BioGRID) [PMID 33277362]; YWHAG (BioGRID) [PMID 16223726]; ZBED1 (IntAct/BioGRID) [PMID 25416956]; ZMIZ2 (IntAct/BioGRID) [PMID 25416956]; ZNF287 (BioGRID) [PMID 33961781]; ZRANB1 (BioGRID) [PMID 35944360].